# 17917972-Table3

Organism: Homo sapiens
Source: Harmonizome dataset GeneSigDB Published Gene Signatures
Set type: PubMedID
Association: gene-PubMedID associations by PubMedID of publication reporting gene signature
Measurement: association by data aggregation

Genes (48):
- OAT (ornithine aminotransferase)
- SLC2A3 (solute carrier family 2 member 3)
- BCL3 (BCL3 transcription coactivator)
- HEBP1 (heme binding protein 1)
- FOXO3 (forkhead box O3)
- LEF1 (lymphoid enhancer binding factor 1)
- MAF (MAF bZIP transcription factor)
- NOTCH2 (notch receptor 2)
- SVIL (supervillin)
- CXCL10 (C-X-C motif chemokine ligand 10)
- S100A10 (S100 calcium binding protein A10)
- CD63 (CD63 molecule)
- TSPAN13 (tetraspanin 13)
- OPN3 (opsin 3)
- GNPDA1 (glucosamine-6-phosphate deaminase 1)
- CYP1B1 (cytochrome P450 family 1 subfamily B member 1)
- RRAS (RAS related)
- ATP2B4 (ATPase plasma membrane Ca2+ transporting 4)
- NFIL3 (nuclear factor, interleukin 3 regulated)
- ITK (IL2 inducible T cell kinase)
- NRN1 (neuritin 1)
- ZEB2 (zinc finger E-box binding homeobox 2)
- CTSB (cathepsin B)
- CREG1 (cellular repressor of E1A stimulated genes 1)
- JAK1 (Janus kinase 1)
- STK39 (serine/threonine kinase 39)
- RGS2 (regulator of G protein signaling 2)
- NDFIP1 (Nedd4 family interacting protein 1)
- HPCAL1 (hippocalcin like 1)
- VWA5A (von Willebrand factor A domain containing 5A)
- CDKN1C (cyclin dependent kinase inhibitor 1C)
- FEZ2 (fasciculation and elongation protein zeta 2)
- SERPINB1 (serpin family B member 1)
- GATA3 (GATA binding protein 3)
- LPP (LIM domain containing preferred translocation partner in lipoma)
- ZBTB18 (zinc finger and BTB domain containing 18)
- BCL11A (BCL11 transcription factor A)
- SULT1A4 (sulfotransferase family 1A member 4)
- PTGER4 (prostaglandin E receptor 4)
- SERPINB6 (serpin family B member 6)
- MXI1 (MAX interactor 1, dimerization protein)
- ACVR1 (activin A receptor type 1)
- PRKD3 (protein kinase D3)
- MYOF (myoferlin)
- DUSP3 (dual specificity phosphatase 3)
- SGPL1 (sphingosine-1-phosphate lyase 1)
- PPP3CA (protein phosphatase 3 catalytic subunit alpha)
- CRTAP (cartilage associated protein)

Study: PMID:17917972
Link: http://genesigdb.org/genesigdb/signaturedetail.jsp?signatureId=17917972-Table3
